Organism: Homo sapiens
Source: PanelApp Australia gene panels (green: diagnostic grade; amber: borderline; red: low evidence) (part 2 of 4)

Genes on the panel, continued:
- FANCE (FA complementation group E): green, (biallelic; Fanconi anaemia, complementation group E, MIM# 600901; MONDO:0010953) PMID:11001585 PMID:31586946
- FANCF (FA complementation group F): green, (biallelic; Fanconi anaemia, complementation group F 603467; MONDO:0011325) PMID:10615118 PMID:31288759
- FANCG: green, (biallelic; Fanconi anaemia, complementation group G, MIM# 614082; MONDO:0013565) PMID:9806548 PMID:12552564
- FANCI: green, (biallelic; Fanconi anemia, complementation group I, MIM# 609053; MONDO:0012186) PMID:17452773
- FANCL: green, (biallelic; Fanconi anemia, complementation group L, MIM# 614083; MONDO:0013566) PMID:19405097 PMID:25754594
- FANCM: red, (biallelic; Fanconi anaemia) PMID:28837162
- FAS: green, (both monoallelic and biallelic (but biallelic mutations cause a more severe disease form); Autoimmune lymphoproliferative syndrome, type IA	MIM#601859); (unknown)
- FASLG: green, (biallelic; Autoimmune lymphoproliferative syndrome, type IB	MIM#601859) PMID:16627752 PMID:17605793; (biallelic; autoimmune lymphoproliferative syndrome MONDO:0017979) PMID:16627752 PMID:17605793
- FAT4: green, (biallelic; Hennekam lymphangiectasia-lymphedema syndrome 2, MIM#	616006; Low/variable T and B cells)
- FBXW11: red, (monoallelic; Autoinflammatory disorder MONDO:0019751, FBXW11-related)
- FCGR3A: amber, (biallelic; Immunodeficiency 20, MIM# 615707) PMID:8874200 PMID:23006327
- FCHO1: green, (biallelic; Immunodeficiency 76, MIM# 619164; Combined immunodeficiency) PMID:32098969 PMID:30822429
- FCN3: red, (biallelic; Immunodeficiency due to ficolin 3 deficiency, MIM# 613860) PMID:25662573 PMID:22226667
- FDFT1 (farnesyl-diphosphate farnesyltransferase 1): green, (monoallelic; porokeratosis MONDO:0006602, FDFT1-related) PMID:38653249
- FDPS: green, (monoallelic; porokeratosis 9, multiple types MONDO:0014713) PMID:26202976 PMID:30561051
- FECH: red, (biallelic; Protoporphyria, erythropoietic, 1, MIM# 177000)
- FERMT1: green, (biallelic; Kindler syndrome MONDO:0008260) PMID:34512655 | red, (both monoallelic and biallelic; Kindler syndrome, MIM# 173650) PMID:19057668 PMID:27537055
- FERMT3: green, (biallelic; Leukocyte adhesion deficiency, type III, MIM# 612840) PMID:19234460 PMID:19064721
- FGL2: amber, (biallelic; Autoinflammatory syndrome, MONDO:0019751, FGL2-related)
- FGR (FGR proto-oncogene, Src family tyrosine kinase): amber, (monoallelic; Inborn error of immunity, MONDO:0003778, FGR-related)
- FLT3LG: amber, (biallelic; Immunodeficiency 125, MIM# 620926) PMID:38701783; (biallelic; ?Immunodeficiency 125 MIM#620926) PMID:10828034 PMID:38701783
- FMNL2: red, (monoallelic; inflammatory bowel disease, MONDO:0005265, FMNL2-related) PMID:34043722
- FNIP1: green, (biallelic; Immunodeficiency 93 and hypertrophic cardiomyopathy, MIM# 619705) PMID:32181500 PMID:32905580; (biallelic; Hypertrophic Cardiomyopathy; Primary Immunodeficiency)
- FOXI3: amber, (monoallelic; thymic dysplasia MONDO:0004195) PMID:35987349 PMID:31600545
- FOXN1: green, (both monoallelic and biallelic; T-cell immunodeficiency, congenital alopecia, and nail dystrophy, autosomal recessive MIM# 601705; T-cell lymphopenia, infantile, with or without nail dystrophy) PMID:31447097 PMID:18339010
- FOXP3: green, (unknown)
- FPR1: red, (unknown; Periodontitis) PMID:29105764 PMID:28371599
- FUT2: red, (biallelic; Norwalk virus infection, resistance to)
- G6PC3: green, (biallelic; Neutropaenia, severe congenital 4, autosomal recessive, MIM# 612541; MONDO:0012930) PMID:19118303 PMID:20799326; (unknown)
- G6PD: green, (x-linked; Hemolytic anemia, G6PD deficient (favism), MIM#	300908)
- GALE (UDP-galactose-4-epimerase): green, (biallelic; Thrombocytopenia 12, syndromic, MIM#620776) PMID:30247636 PMID:34159722
- GATA1: green, (x-linked; Thrombocytopaenia, X-linked, with or without dyserythropoietic anaemia, MIM# 300367)
- GATA2: green, (monoallelic; GATA2 deficiency with susceptibility to MDS/AML MONDO:0042982) PMID:21670465 PMID:21242295; (monoallelic; GATA2 deficiency with susceptibility to MDS/AML (MONDO:0042982)) PMID:26395816 PMID:27169477; (monoallelic; Emberger syndrome, MIM# 614038) PMID:26710799
- GATA3: amber, (monoallelic; Immune dysregulation; Hypoparathyroidism, sensorineural deafness, and renal dysplasia MIM#146255)
- GCC2: amber, (biallelic; Inborn error of immunity, MONDO:0003778, GCC2-related) PMID:39813120
- GFI1 (growth factor independent 1 transcriptional repressor): green, (monoallelic; Neutropaenia, severe congenital 2, autosomal dominant, MIM# 613107) PMID:12778173 PMID:20560965
- GIMAP5: green, (biallelic; Portal hypertension, noncirrhotic, 2, MIM# 619463) PMID:33956074; (biallelic; portal hypertension, noncirrhotic, 2 MONDO:0030397) PMID:33956074
- GIMAP6: green, (biallelic; Autoinflammatory syndrome MONDO:0019751, GIMAP6-related) PMID:33328581
- GINS1: green, (biallelic; Immunodeficiency 55, MIM#617827) PMID:28414293
- GINS4: amber, (biallelic; combined immunodeficiency MONDO:0015131) PMID:36345943 PMID:39914554
- GLRX5: green, (biallelic; Anaemia, sideroblastic, 3, pyridoxine-refractory, MIM# 616860) PMID:17485548 PMID:25342667
- GNAI2: green, (monoallelic; Syndromic disease MONDO:0002254, GNAI2-related) PMID:31036916 PMID:40926810
- GPR15 (G protein-coupled receptor 15): amber, (both monoallelic and biallelic (but biallelic mutations cause a more severe disease form); inflammatory bowel disease MONDO:0005265) PMID:42259915
- GPR174: green, (x-linked; Inborn error of immunity, MONDO:0003778, GPR174-related) PMID:42528559
- GTF3A: green, (biallelic; herpes simplex encephalitis MONDO:0012521) PMID:36399538 | red, (biallelic; herpes simplex encephalitis MONDO:0012521) PMID:36399538
- GUCY2C: green, (unknown)
- GUK1: amber, (biallelic; Mitochondrial DNA depletion syndrome 21, MIM# 621071) PMID:39230499
- HAVCR2: green, (biallelic; T-cell lymphoma, subcutaneous panniculitis-like, MIM# 618398) PMID:30792187 PMID:30374066; (biallelic; T-cell lymphoma, subcutaneous panniculitis-like, MIM#	618398) PMID:30374066 PMID:30792187
- HAX1: green, (biallelic; Neutropaenia, severe congenital 3, autosomal recessive, MIM# 610738; Kostmann syndrome MONDO:0012548) PMID:17187068 PMID:18611981
- HCK: green, (monoallelic; Autoinflammation with pulmonary and cutaneous vasculitis, MIM#620296) PMID:41920357
- HEATR3: green, (biallelic; Diamond-Blackfan anaemia 21, MIM# 620072)
- HELLS: green, (biallelic; Immunodeficiency-centromeric instability-facial anomalies syndrome 4, MIM#616911) PMID:26216346
- HMOX1: green, (biallelic; Heme oxygenase-1 deficiency, MIM#	614034; Asplenia) PMID:21088618 PMID:9884342
- HOXA11: amber, (monoallelic; Radioulnar synostosis with amegakaryocytic thrombocytopenia 1, MIM# 605432) PMID:11101832 PMID:16765069
- HPS1: green, (unknown)
- HPS4: green, (unknown)
- HPS6: green, (unknown)
- HS3ST6: red, (monoallelic; Hereditary angioedema-8 (HAE8), MIM#619367) PMID:33508266 PMID:40848077
- HSPA1L (heat shock protein family A (Hsp70) member 1 like): amber, (monoallelic; inflammatory bowel disease, MONDO:0005265, HSPA1L-related) PMID:28126021
- HTRA2 (HtrA serine peptidase 2): green, (biallelic; 3-methylglutaconic aciduria, type VIII, MIM#	617248)
- HYOU1: green, (biallelic; Immunodeficiency 59 and hypoglycemia, MIM#	233600) PMID:27913302 PMID:35822684
- ICOS: green, (unknown); (biallelic; Immunodeficiency, common variable, 1 MIM# 607594; recurrent bacterial respiratory/gastrointestinal infections) PMID:12577056 PMID:15507387
- ICOSLG: amber, (biallelic; Immunodeficiency 119, MIM# 620825; Combined immunodeficiency) PMID:31532372 PMID:30498080
- IFIH1: green, (biallelic; Immunodeficiency 95 MIM#619773) PMID:28606988 PMID:29018476; (both monoallelic and biallelic (but biallelic mutations cause a more severe disease form); Inflammatory Bowel Disease) PMID:34185153; (monoallelic; Aicardi-Goutieres syndrome 7, MIM#	615846); (both monoallelic and biallelic; Severe viral respiratory infections; Rhinovirus and other RNA viruses) PMID:28716935 PMID:29018476; 1 more
- IFNAR1: green, (biallelic; Immunodeficiency 106, susceptibility to viral infections, MIM#	619935; Severe disease caused by Yellow Fever vaccine and Measles vaccine) PMID:31270247; (biallelic; immunodeficiency 106, susceptibility to viral infections MONDO:0030970) PMID:35442418 PMID:31270247
- IFNAR2: green, (biallelic; immunodeficiency 45 MONDO:0014727) PMID:35442417 PMID:26424569; (biallelic; Immunodeficiency 45, MIM#	616669) PMID:26424569 PMID:35442417
- IFNG: amber, (biallelic; inherited susceptibility to mycobacterial diseases MONDO:0019146) PMID:32163377 PMID:38363432
- IFNGR1: green, (both monoallelic and biallelic; Immunodeficiency 27A, mycobacteriosis, AR, MIM# 209950; Immunodeficiency 27B, mycobacteriosis, AD, MIM# 615978) PMID:7815885 PMID:8960475
- IFNGR2: green, (biallelic; Immunodeficiency 28, mycobacteriosis, MIM# 614889) PMID:15924140 PMID:18625743
- IGHM: green, (biallelic; Agammaglobulinemia 1, MIM#	601495) PMID:12370281 PMID:8890099
- IGKC: amber, (biallelic; recurrent infections associated with rare immunoglobulin isotypes deficiency MONDO:0013576)
- IGLL1: green, (biallelic; Agammaglobulinaemia 2, MIM# 613500) PMID:9419212 PMID:25502423
- IKBKB: green, (both monoallelic and biallelic; Immunodeficiency 15A, autosomal dominant, MIM# 618204; Immunodeficiency 15B, autosomal recessive, MIM# 615592) PMID:30337470 PMID:25216719
- IKBKE: amber, (monoallelic; Encephalitis, acute, infection-induced, susceptibility to, MONDO:0800174, IKBKE-related) PMID:37937644; (monoallelic; Encephalitis, acute, infection-induced, susceptibility to, MONDO:0800174, IKBKE-related)
- IKBKG: green, (x-linked; Ectodermal dysplasia and immunodeficiency 1 MIM# 300291; Immunodeficiency 33 MIM# 300636) PMID:11242109 PMID:11047757; (x-linked; Autoinflammatory disease, systemic, X-linked, MIM#	301081) PMID:31874111 PMID:35289316; (unknown)
- IKZF1: green, (monoallelic; Immune dysregulation); (monoallelic; Immunodeficiency, common variable, 13, MIM#	616873; Low IgG, IgA, IgM, low or normal B cells) PMID:21548011 PMID:26981933; (monoallelic; Immunodeficiency, common variable, 13 MIM# 616873; recurrent bacterial respiratory infections) PMID:21548011 PMID:26981933; (monoallelic; Immunodeficiency, common variable, 13 MIM# 616873; recurrent bacterial respiratory infections)
- IKZF2: green, (both monoallelic and biallelic; Immunodysregulation with variable immunodeficiency and autoimmunity, MIM# 621233; Immunodysregulation, craniofacial anomalies, hearing impairment, athelia, and ) PMID:34920454 PMID:34826259; (both monoallelic and biallelic (but biallelic mutations cause a more severe disease form); HELIOS deficiency MONDO:0800139) PMID:34826260 PMID:34826259
- IKZF3: green, (monoallelic; Immunodeficiency 84, MIM#	619437) PMID:34155405 PMID:34694366
- IL10: green, (unknown); (biallelic; Diseases of Immune Dysregulation; Early-onset inflammatory bowel disease) PMID:22236434 PMID:20951137
- IL10RA: green, (unknown); (biallelic; Inflammatory bowel disease 28, early onset, autosomal recessive, MIM# 613148) PMID:19890111 PMID:21519361
- IL10RB: green, (biallelic; Inflammatory bowel disease 25, early onset, autosomal recessive, MIM# 612567) PMID:19890111 PMID:21519361; (unknown)
- IL12B: green, (biallelic; Immunodeficiency 29, mycobacteriosis, MIM# 614890) PMID:9854038 PMID:11753820
- IL12RB1 (interleukin 12 receptor subunit beta 1): green, (biallelic; Immunodeficiency 30, MIM# 614891) PMID:9603733 PMID:9603732
- IL12RB2: red, (both monoallelic and biallelic; Immunodeficiency disease MONDO:0021094, IL12RB1-related; Susceptibility to mycobacteria and Salmonella) PMID:30578351 PMID:31158284
- IL17F: red, (monoallelic; Candidiasis, familial, 6, autosomal dominant, MIM# 613956) PMID:21350122
- IL17RA: green, (biallelic; Immunodeficiency 51, MIM# 613953; MONDO:0013500) PMID:21350122 PMID:27930337
- IL17RC: green, (biallelic; Candidiasis, familial, 9, MIM# 616445; MONDO:0014642) PMID:25918342
- IL18BP: amber, (biallelic; {Hepatitis, fulminant viral, susceptibility to} 618549) PMID:31213488 PMID:41334112; (biallelic; {Hepatitis, fulminant viral, susceptibility to}	618549) PMID:31213488 PMID:41334112
- IL1R1: red, (monoallelic; Chronic recurrent multifocal osteomyelitis 3, MIM#	259680) PMID:37315560
- IL1RN: green, (biallelic; Interleukin 1 receptor antagonist deficiency, MIM# 612852) PMID:19494218 PMID:32819369
- IL21: red, (unknown; Immunodeficiency, common variable, 11, MIM# 615767) PMID:24746753; (biallelic; Immunodeficiency, common variable, 11, MIM# 615767) PMID:24746753
- IL21R: green, (biallelic; Immunodeficiency 56, MIM# 615207) PMID:33929673
- IL23R: green, (biallelic; Immunodeficiency disease, MONDO:0021094; Susceptibility to mycobacteria and Salmonella) PMID:30578351 PMID:35829840
- IL27RA (interleukin 27 receptor subunit alpha): amber, (biallelic; Immunodeficiency 134 (Epstein-Barr virus-specific), MIM# 621405) PMID:38509369
- IL2RA: green, (unknown)
- IL2RB: green, (biallelic; Immunodeficiency 63 with lymphoproliferation and autoimmunity, MIM# 618495); (biallelic; Immunodeficiency 63 with lymphoproliferation and autoimmunity, MIM#	618495; Lymphoproliferation, lymphadenopathy, hepatosplenomegaly, autoimmune haemolytic anae) PMID:31040184 PMID:31040185
- IL2RG: green, (unknown); (x-linked; Combined immunodeficiency, X-linked, moderate MIM# 312863; Severe combined immunodeficiency, X-linked MIM# 300400) PMID:20301584 PMID:8462096
- IL36RN: green, (both monoallelic and biallelic; Psoriasis 14, pustular, MIM# 614204; Autoinflammatory syndrome, MONDO:0019751, IL36RN-related) PMID:21848462 PMID:21839423
- IL37: red, (biallelic; Inflammatory bowel disease (infantile ulcerative colitis) 31, MIM#	619398) PMID:33674380
- IL6R: green, (biallelic; Recurrent pyogenic infections, cold abscesses; High circulating IL-6 levels) PMID:31235509 PMID:39277818
- IL6ST: green, (both monoallelic and biallelic; Hyper-IgE recurrent infection syndrome 4, autosomal recessive, MIM# 618523; Stuve-Wiedemann syndrome 2, MIM# 619751: skeletal dysplasia, neonatal lung dysfuncti) PMID:28747427 PMID:30309848 | red, (monoallelic; Immunodeficiency 94 with autoinflammation and dysmorphic facies 	619750) PMID:33517393
- IL7: green, (biallelic; Combined immunodeficiency, MONDO:0015131, IL7-related)
- IL7R: green, (biallelic; severe combined immunodeficiency 104 MIM#608971) PMID:9843216 PMID:19890784
- INO80: amber, (biallelic; Primary immunodeficiency, MONDO:0003778) PMID:25312759
- IPO8: green, (biallelic; Vascular aneurysm, immune dysregulation, skeletal anomalies, and skin and joint laxity, MIM# 619472; Loeys-Dietz syndrome-like) PMID:34010604
- IRAK1: red, (x-linked; Susceptibility to bacterial infections) PMID:28069966
- IRAK2: amber, (biallelic; Immune dysregulation, MONDO:0957790, IRAK2-related) PMID:39299377 PMID:42168171
- IRAK4: green, (biallelic; Autoinflammatory syndrome, MONDO:0019751, IRAK4-related); (biallelic; Immunodeficiency 67, MIM# 607676) PMID:26825884 PMID:17878374
- IRF1: green, (biallelic; Immunodeficiency 117, mycobacteriosis, autosomal recessive, MIM# 620668) PMID:36736301
- IRF2BP2: green, (monoallelic; Immunodeficiency, common variable, 14, MIM#	617765) PMID:27016798 PMID:32048120
- IRF3: amber, (monoallelic; {Encephalopathy, acute, infection-induced (herpes-specific), susceptibility to, 7}, MIM#	616532) PMID:20660188 PMID:32972995; (monoallelic; encephalitis, acute, infection-induced, susceptibility to MONDO:0800174) PMID:20660188 PMID:32972995
- IRF4: green, (monoallelic; Immunodeficiency 131, MIM# 621097); (both monoallelic and biallelic; Immunodeficiency 131, MIM# 621097) PMID:29408330 PMID:36662884
- IRF7: green, (biallelic; Immunodeficiency 39, MIM# 616345) PMID:25814066 PMID:15800576
- IRF8: green, (both monoallelic and biallelic; Immunodeficiency 32A, mycobacteriosis, autosomal dominant, MIM# 614893; Immunodeficiency 32B, monocyte and dendritic cell deficiency, autosomal recessive, MIM# ) PMID:21524210 PMID:27893462
- IRF9: amber, (biallelic; immunodeficiency 65, susceptibility to viral infections MONDO:0032848) PMID:30826365 PMID:30143481; (biallelic; Immunodeficiency 65, susceptibility to viral infections	618648) PMID:30826365 PMID:30143481
- ISG15: green, (biallelic; Immunodeficiency 38, MIM# 616126) PMID:25307056 PMID:22859821
- ITCH: green, (biallelic; Syndromic multisystem autoimmune disease due to ITCH deficiency, MONDO:0013245)
- ITGAL: green, (biallelic; Epidermodysplasia verruciformis, susceptibility to, 6,	MIM#621588) PMID:41758928
- ITGAM: red, (unknown)
- ITGAV: green, (biallelic; Neurodevelopmental disorder with speech delay and behavioural abnormalities, MIM# 621372) PMID:39526957
- ITGB2: green, (biallelic; Leukocyte adhesion deficiency, MIM# 116920) PMID:1968911 PMID:1694220; (unknown)
- ITK: green, (biallelic; Lymphoproliferative syndrome 1, MIM#	613011; EBV associated B call lymphoproliferation, lymphoma) PMID:19425169 PMID:22289921; (biallelic; Lymphoproliferative syndrome 1, MIM#	613011; EBV- associated B cell lymphoproliferation, lymphoma) PMID:19425169 PMID:22289921; (biallelic; Lymphoproliferative syndrome 1	MIM#613011) PMID:19425169 PMID:22289921; (biallelic; Lymphoproliferative syndrome 1 MIM# 613011; Lymphadenopathy) PMID:19425169 PMID:22289921
- ITPKB: red, (biallelic; Severe combined immunodeficiency, absent T cells, present B cells and NK cells) PMID:31987846
- ITPR3: green, (both monoallelic and biallelic; Combined immunodeficiency, MONDO:0015131, ITPR3-related; Immunodeficiency 133 with ectodermal dysplasia with or without peripheral neuropathy, MIM# 621254) PMID:36302985 PMID:36302985
- IVNS1ABP: green, (monoallelic; Immunodeficiency 70, MIM#618969) PMID:32499645
- JAGN1: green, (biallelic; Neutropenia, severe congenital, 6, autosomal recessive, MIM#	616022) PMID:25129144; (biallelic; Neutropaenia, severe congenital, 6, autosomal recessive, MIM# 616022) PMID:25129144
- JAK1: green, (monoallelic; Autoinflammation, immunde dysregulation, and eosinophilia, MIM# 618999) PMID:38563820 PMID:28111307; (monoallelic; Eosinophilia; Eosinophilic enteritis) PMID:28111307 | amber, (biallelic; Susceptibility to mycobacteria and viruses; Viral infections) PMID:28008925 PMID:30671064
- JAK3: green, (biallelic; SCID, autosomal recessive, T-negative/B-positive type MIM# 600802) PMID:14615376 PMID:11668610
- KARS1: green, (biallelic; leukoencephalopathy, progressive, infantile-onset, with or without deafness MONDO:0030893) PMID:37770806
- KDM6A: green, (x-linked; Kabuki syndrome 2 MIM#300867) PMID:31363182 PMID:32048120
- KIF23: amber, (monoallelic; Anaemia, congenital dyserythropoietic, type IIIA 105600) PMID:23570799 PMID:33159567
- KLF1: green, (both monoallelic and biallelic; Dyserythropoietic anaemia, congenital, type IVa, MIM# 613673; MONDO:0013355) PMID:21055716 PMID:33339573
- KMT2A: amber, (monoallelic; Wiedemann-Steiner syndrome MIM#605130) PMID:32048120 PMID:28623346
- KMT2D: green, (monoallelic; Kabuki syndrome 1 MIM#147920) PMID:31363182 PMID:32048120
- KNG1: green, (monoallelic; Hereditary angioedema-6 (HAE6), MIM#619363) PMID:31087670 PMID:33114181
- KRAS: green, (monoallelic; RAS-associated autoimmune leukoproliferative disorder	MIM#614470) PMID:27577878 PMID:39060684
- LACC1: green, (biallelic; juvenile arthritis due to defect in LACC1 MONDO:0032920) PMID:25220867 PMID:27881174
- LAMTOR2 (late endosomal/lysosomal adaptor, MAPK and MTOR activator 2): amber, (biallelic; Immunodeficiency due to defect in MAPBP-interacting protein, MIM# 610798) PMID:17195838 PMID:24092934
- LAT: green, (biallelic; Immunodeficiency 52, MIM#	617514) PMID:27522155 PMID:27242165
- LCK: green, (biallelic; Immunodeficiency 22 MIM# 615758; Recurrent infections) PMID:22985903 PMID:1579166
- LCP1: green, (monoallelic; Combined immunodeficiency, MONDO:0015131, LCP1-related) PMID:40510848; (monoallelic; Combined immunodeficiency, MONDO:0015131, LCP1-related) PMID:38710235 PMID:40510848
- LCP2 (lymphocyte cytosolic protein 2): green, (biallelic; Immunodeficiency 81, MIM# 619374) | amber, (biallelic; Immunodeficiency 81, MIM# 619374; Severe combined immunodeficiency) PMID:33231617
- LIG1: green, (biallelic; Combined immunodeficiency; Lymphopaenia) PMID:30395541; (biallelic; Immunodeficiency 96, MIM# 619774)
- LIG4: green, (biallelic; LIG4 syndrome, MIM# 606593) PMID:16088910 PMID:10911993; (both monoallelic and biallelic; LIG4 syndrome, MIM#	606593; Immune dysregulation); (biallelic; LIG4 syndrome, MIM# 606593; DNA ligase IV deficiency, MONDO:0011686) PMID:11779494 PMID:16088910; (biallelic; LIG4 syndrome MIM# 606593; T-/B- lymphocytopaenia) PMID:27717373 PMID:10911993; 1 more
- LPIN2: green, (biallelic; Majeed syndrome, MIM# 609628; Chronic recurrent multifocal osteomyelitis with congenital dyserythropoietic anaemia) PMID:15994876 PMID:33993107
- LRBA: green, (biallelic; Immunodeficiency, common variable, 8, with autoimmunity, MIM#	614700; Recurrent infections) PMID:22721650 PMID:25468195; (unknown); (biallelic; Immunodeficiency, common variable, 8, with autoimmunity MIM#614700) PMID:22608502 PMID:32506362; (biallelic; Immunodeficiency, common variable, 8, with autoimmunity	MIM#614700) PMID:38302222 PMID:25931386; 1 more
- LSM11: red, (biallelic; Aicardi-Goutieres syndrome MONDO:0018866) PMID:33230297
- LY9 (lymphocyte antigen 9): green, (biallelic; Inborn error of immunity, MONDO:0003778, LY9-related) PMID:40446017
- LY96 (lymphocyte antigen 96): red, (biallelic; Inborn error of immunity, MONDO:0003778, LY96-related) PMID:36462957; (biallelic; Inborn error of immunity, MONDO:0003778, LY96-related; Colitis)
- LYN: green, (monoallelic; Autoinflammatory disease, systemic, with vasculitis MONDO:0957271) PMID:36932076 PMID:36122175; (monoallelic; Autoinflammatory disease, systemic, with vasculitis, MIM# 620376) PMID:36932076 PMID:36122175
- LYST: green, (unknown)
- MAD2L2: red, (biallelic; Fanconi anemia, complementation group V, MIM#	617243) PMID:27500492
- MADD: amber, (biallelic; HLH, enteropathy)
- MAGT1: green, (x-linked; Immunodeficiency, X-linked, with magnesium defect, Epstein-Barr virus infection and neoplasia, MIM#	300853) PMID:21796205 PMID:24550228; (x-linked; Immunodeficiency, X-linked, with magnesium defect, Epstein-Barr virus infection and neoplasia	MIM#300853) PMID:39060684 PMID:25956530; (x-linked; Immunodeficiency, X-linked, with magnesium defect, Epstein-Barr virus infection and neoplasia MIM# 300853; XMEN) PMID:24550228 PMID:31036665; (x-linked; Immunodeficiency, X-linked, with magnesium defect, Epstein-Barr virus infection and neoplasia, MIM#	300853) PMID:31036665 PMID:25504528
- MALT1: green, (biallelic; Immunodeficiency 12 MIM# 615468; poor T-cell proliferation) PMID:23727036 PMID:24332264
- MAN2B2: amber, (biallelic; Congenital disorder of glycosylation, MONDO:0015286, MAN2B2-related; Combined Immune deficiency) PMID:38622837 PMID:35637269
- MAP1LC3B2: red, (monoallelic; Hereditary susceptibility to infection, MONDO:0015979, MAP1LC3B2 -related; Mollaret s meningitis (recurrent lymphocytic meningitis) due to HSV2) PMID:35748970 PMID:33310865
- MAP3K14: green, (unknown; Immunodeficiency 112, MIM# 620449) PMID:29230214 PMID:11251123; (biallelic; Immunodeficiency 112, MIM# 620449; NIK deficiency) PMID:25406581 PMID:29230214
- MAP4K1: green, (monoallelic; Inborn error of immunity, MONDO:0003778, MAP4K1-related)
- MAPK8: amber, (monoallelic; Chronic mucocutaneous candidiasis; Connective tissue disorders) PMID:31784499
- MASP2: red, (biallelic; MASP2 deficiency, MIM# 613791) PMID:31828694
- MASTL (microtubule associated serine/threonine kinase like): amber, (unknown)
- MBD4: green, (biallelic; Tumor predisposition syndrome 2 - MIM#619975; Adenomatous colorectal polyposis, myelodysplastic syndrome, acute myeloid leukemia, and uveal melanoma)
- MCM10 (minichromosome maintenance 10 replication initiation factor): amber, (biallelic; Immunodeficiency 80 with or without congenital cardiomyopathy MONDO:0030266); (biallelic; Immunodeficiency-80 with or without congenital cardiomyopathy (IMD80), MIM#619313; Susceptibility to CMV) PMID:32865517 PMID:33712616
- MCM4: amber, (biallelic; Immunodeficiency 54 MIM# 609981; Decreased NK cell number and function) PMID:22354167 PMID:22354170
- MCTS1 (MCTS1 re-initiation and release factor): green, (x-linked; Inherited susceptibility to mycobacterial diseases, MONDO:0019146, MCTS1-related) PMID:37875108
- MDM4: green, (monoallelic; bone marrow failure syndrome 6, MONDO:0030015) PMID:32300648 PMID:33104793
- MECOM (MDS1 and EVI1 complex locus): green, (monoallelic; Radioulnar synostosis with amegakaryocytic thrombocytopenia 2, MIM#616738; Bone marrow failure without radioulnar synostosis (RUS)) PMID:26581901 PMID:29519864
- MEFV: green, (unknown); (both monoallelic and biallelic; Familial Mediterranean fever, AD, MIM# 134610; Familial Mediterranean fever, AR, MIM# 249100) PMID:27030597 PMID:28835462
- MMD2: amber, (monoallelic; Periodontitis, MONDO:0005076, MMD2-related) PMID:40663042
- MOGS: green, (biallelic; Congenital disorder of glycosylation, type IIb, MIM# 606056) PMID:31925597 PMID:30587846; (biallelic; Congenital disorder of glycosylation, type IIb, MIM#	606056; Severe hypogammaglobulinaemia) PMID:10788335 PMID:24716661

Panel: Immunological disorders_SuperPanel
Parent terms: is a Immunological disorders
